# Human rhinovirus A78 1D

Organism: Homo sapiens
Source: Enrichr library Virus-Host PPI P-HIPSTer 2020
Set type: human proteins that interact, or are predicted to interact, with a virus or viral protein
Resource: http://phipster.org/

Genes (33):
APP, ATM, BAG3, BRCA1, CD55, CD8A, CSNK2A1, ELAVL1, EP300, FASLG, FN1, GRB2, HSPA5, ICAM1, NPM1, PFAS, SFN, SQSTM1, SRC, SRPK2, STAT1, STAT3, SUMO1, SUMO2, UBC,
VARS1, VCAM1, YWHAB, YWHAE, YWHAG, YWHAH, YWHAQ, YWHAZ
